Organism: Rattus norvegicus
Source: miEAA, GO Annotations indirect mature

microRNAs (2):
rno-miR-181a-5p rno-miR-218a-5p

microRNA set: histone serotonyltransferase activity (GO:0120295)
